regulation of cortisol biosynthetic process
Homo sapiens, miEAA, miRPathDB GO Biological process mature

microRNAs (4):
- hsa-miR-125b-5p
- hsa-miR-29c-3p
- hsa-miR-4690-5p
- hsa-miR-4799-5p
